Organism: Macaca mulatta
Source: Gene Ontology annotations
Aspect: molecular function
Evidence codes: IBA biological aspect of ancestor; IEA electronic annotation

Genes annotated directly (4):
- LIFR (LIF receptor subunit alpha): contributes to, IEA
- IL6ST (interleukin 6 cytokine family signal transducer): enables, IEA
- CNTFR: enables, IEA; IBA | contributes to, IEA
- IL6R (interleukin 6 receptor): contributes to, IEA

GO term: ciliary neurotrophic factor receptor activity
Combining with ciliary neurotrophic factor (CNTF) and transmitting the signal from one side of the membrane to the other to initiate a change in cell activity.
Identifier: GO:0004897
Synonyms: CNTF receptor activity
Parent terms: is a cytokine receptor activity
Child terms with annotated genes: leukemia inhibitory factor receptor activity (2)
